Organism: Mus musculus
Source: miEAA, GO Annotations indirect mature

microRNAs (8):
mmu-miR-1192 mmu-miR-185-5p mmu-miR-204-5p mmu-miR-26a-5p mmu-miR-3065-5p mmu-miR-3473a mmu-miR-495-3p mmu-miR-882

microRNA set: neuron projection retraction (GO:0106028)
